CCNJL (Homo sapiens): relations recorded in MSigDB transcription factor motif sets

CCNJL has its expression controlled by ETS1; ETS2; HNF4A; LEF1; MAZ; MTF1; MYOD1; NRF1; OR5I1; TCF3.